Set: pde4a
Species: Homo sapiens
Database: Harmonizome dataset GeneRIF Biological Term Annotations
Description: phosphodiesterase 4A, cAMP-specific. The protein encoded by this gene belongs to the cyclic nucleotide phosphodiesterase (PDE) family, and PDE4 subfamily. This PDE hydrolyzes the second messenger, cAMP, which is a regulator and mediator of a number of cellular responses to extracellular signals. Thus, by regulating the cellular concentration of cAMP, this protein plays a key role in many important physiological processes. Alternatively spliced transcript variants encoding different isoforms have been described for this gene.[provided by RefSeq, Jul 2011] (NCBI Entrez Gene Database, 5141)
Set type: biological term
Association: gene-biological term associations from literature-supported statements describing functions of genes
Measurement: association by literature curation

Genes (4):
- NOX4 (NADPH oxidase 4)
- PDE4A (phosphodiesterase 4A)
- PDE4C (phosphodiesterase 4C)
- PLAT (plasminogen activator, tissue type)
